# Acute myeloid leukemia with t(9;11)(p22;q23)

Organism: Homo sapiens
Source: Orphanet rare diseases and associated genes

A tumor of hematopoietic and lymphoid tissues characterized by the most common AML-causing MLL translocation, resulting in the MLL-MLLT3-fusion protein. It can occur either as a primary neoplasm or secondary to previous chemo-/radiation therapy. Clinical manifestations result from accumulation of malignant myeloid cells within the bone marrow, peripheral blood and other organs and include leukocytosis, anemia, thrombocytopenia, fever, bone pain, fatigue, pallor, easy bruising and frequent bleeding.

Associated genes (2):
- KMT2A (lysine methyltransferase 2A): part of a fusion gene, PMID:19357394
- MLLT3 (MLLT3 super elongation complex subunit): part of a fusion gene, PMID:19357394

Identifier: ORPHA:402017
Parent terms: is a Acute myeloid leukemia with recurrent genetic anomaly
